pyridoxine transport
Rattus norvegicus, Gene Ontology annotations

The directed movement of pyridoxine into, out of or within a cell, or between cells, by means of some agent such as a transporter or pore. Pyridoxine, 2-methyl-3-hydroxy-4,5-bis(hydroxymethyl)pyridine, is one of the vitamin B6 compounds. Pyridoxal, pyridoxamine and pyridoxine are collectively known as vitamin B6, and are efficiently converted to the biologically active form of vitamin B6, pyridoxal phosphate.

Identifier: GO:0031923
Parent terms: is a organic hydroxy compound transport; is a vitamin B6 transport
Aspect: biological process
Evidence codes: IEA electronic annotation; ISO sequence orthology; ISS sequence or structural similarity

Genes annotated directly (3):
- Slc19a3 (solute carrier family 19 member 3): involved in, ISO
- Slc49a4 (solute carrier family 49 member 4): involved in, ISS; IEA; ISO
- Slc19a2 (solute carrier family 19 member 2): involved in, IEA; ISO
